# regulation of cell differentiation

Organism: Xenopus tropicalis
Source: Gene Ontology annotations
Aspect: biological process
Evidence codes: IBA biological aspect of ancestor; IEA electronic annotation; ISS sequence or structural similarity

Any process that modulates the frequency, rate or extent of cell differentiation, the process in which relatively unspecialized cells acquire specialized structural and functional features.

Genes annotated directly (1):
- tfap2b (transcription factor AP-2 beta): acts upstream of or within, ISS

Genes annotated directly: acts upstream of or within, IEA (23):
- LOC101731727 (gastrula zinc finger protein XlCGF26.1-like)
- gdnf (glial cell derived neurotrophic factor)
- smyd5 (SMYD family member 5)
- LOC100488076 (zinc finger protein 436-like)
- LOC116411608 (zinc finger protein 665-like)
- LOC100485704 (zinc finger protein 585A-like)
- ltbp1 (latent transforming growth factor beta binding protein 1)
- LOC105947729 (zinc finger protein 260-like)
- LOC108644510 (oocyte zinc finger protein XlCOF6-like)
- abl1 (ABL proto-oncogene 1, non-receptor tyrosine kinase)
- zbtb16 (zinc finger and BTB domain containing 16)
- pten (phosphatase and tensin homolog)
- znf44 (zinc finger protein 44)
- kat8 (K(lysine) acetyltransferase 8)
- LOC101730917 (gastrula zinc finger protein XlCGF57.1-like)
- LOC100486155 (zinc finger protein 585A-like)
- ptbp3 (polypyrimidine tract binding protein 3)
- LOC101731927 (gastrula zinc finger protein XlCGF26.1-like)
- LOC116406437 (SET and MYND domain-containing protein 5-like)
- LOC101731131 (zinc finger protein 665)
- fgfr2 (fibroblast growth factor receptor 2)
- frzb (frizzled related protein)
- LOC549508 (uncharacterized LOC549508)

Genes annotated directly: involved in, IBA (9):
cebpb, cebpd, lif, plekhb1, plekhb2, ptbp1, runx1, runx2, runx3

Further genes annotated to more specific terms (186):
aamdc, add1, akirin1, alk, ambra1, ankrd2, apold1, atp11a, atraidl, bcl6, bhlhe40, bhlhe41, bmp2, bmp7, bmpr2, brinp1, brinp2, brinp3, casz1, ccn1, ccn1l, ccn2, ccn3, ccn4, ccn5,
ccn6, chodl, crebl2, csf3, ctgfl, ctr9, daam2, dab2, dbn1, dbnl, dct, dlst, dpf2, dusp10, dusp4, elmo1, elmo2, elmo3, enpp1, errfi1, esr-5, extl3, fbn1, fbxo22, fbxw7,
fgfr1, flcn, flot2, fmr1, foxd3, foxi1, frx1l, fxr1, gata3, gdf10, gdf5, gdpd5, gpr137b, helt, hes1, hes2, hes3, hes4, hes5, hes5.10, hes5.2, hes5.3, hes5.4, hes5.5, hes5.7,
hes5.8, hes5.9, hes6, hes6.2, hes7.2, hesx1, hey2, id2, il34, impact, inpp5d, irx1, irx2, irx3, jag1, kdm1a, klhl25, lmo4, lmo4.2, LOC100485014, LOC100486202, LOC100490322, LOC100498644, LOC101734770, LOC108647920,
LOC116409442, LOC116411049, LOC116411484, LOC116411612, loxl2, ltk, mafb, maff, metrnl, mkrn2, mtor, mturn, myf5, myf6, mymk, myocd, myod1, myog, nell1, neurl1, neurl3, nf2, nog, nog2, nog4,
notch3, nsun2, numb, numbl, obscn, olfm1, ovol2, ovol3, p4htm, pithd1, plxnb1, plxnb2, plxnb3, plxnc1, plxnd1, pou5f3.2, ppp2r3c, prmt1, prtg, pthlh, rbm15, rbm24, rest, rflna, rflnb,
sdhaf2, sema4d, serpinf1, sh3rf1, siglec15l, sox6, sox9, spsb3, ss18l1, syap1, tesc, tiam1, tmem119, tmem178a, tmem182, tmem64, tnfsf11, tnk2, ttn, ucma, ulk1, ulk2, uqcc2, usf3, wdfy2,
wnt3a, wwtr1, XB5720005, XB5970036, zc4h2, zfp36l2, zfpm1, zfyve27, zkscan4, znf335, znf613l

Identifier: GO:0045595
Parent terms: is a regulation of developmental process; is a regulation of cellular process
Regulates: regulates cell differentiation
Child terms with annotated genes: regulation of epithelial to mesenchymal transition (6); regulation of epithelial cell differentiation (10); regulation of chondrocyte differentiation (7); negative regulation of cell differentiation (63); positive regulation of cell differentiation (88); regulation of fat cell differentiation (10); regulation of myoblast differentiation (10); regulation of neuron differentiation (19); regulation of osteoblast differentiation (8); regulation of glial cell differentiation (1); regulation of muscle cell differentiation (11); regulation of cell development (88); regulation of hematopoietic progenitor cell differentiation (2); regulation of endodermal cell differentiation (2); regulation of mesodermal cell differentiation (1); regulation of stem cell differentiation (3); regulation of skeletal muscle cell differentiation (2); regulation of vasculogenesis (3)
